Disease: optic atrophy 3
Species: Caenorhabditis elegans
Database: Alliance of Genome Resources disease annotations
Description: An optic atrophy characterized by optic atrophy and cataract that has material basis in heterozygous mutation in the OPA3 gene on chromosome 19q13.32.
Identifier: DOID:0111433
Synonyms: ADOAC; autosomal dominant optic atrophy type 3; OPA3; OPA3, autosomal dominant; optic atrophy 3, autosomal dominant; optic atrophy 3 with cataract
Parent terms: is a autosomal dominant disease; is a cataract; is a Hereditary Optic Atrophies
Evidence codes: IEA electronic annotation

Associated genes (1):
- H43I07.1 (OPA3-like protein;Peroxin-14): implicated via orthology, IEA based on OPA3 (Hsa)
